GlyGen Glycosylated Proteins
Organism: Homo sapiens
Source: Harmonizome
Proteins glycosylated by saccharide ligands from glycosylation site citations

## G26034OB
Genes: PLAT

## G34838RM
Genes: ACE2

## G44533KV
Genes: PLAT

## G38684VZ
Genes: MUC2

## G02661MY
Genes: TIMP1

## G55321QC
Genes: CDH5

## G57413FT
Genes: CD4

## G39172SO
Genes: EPO, PLAT

## G68796US
Genes: EPO, F3, SELL

## G64706DG
Genes: MMP1

## G72978AW
Genes: KLK3, MMP1

## G22769FQ
Genes: F3

## G19075PM
Genes: THPO

## G11346GZ
Genes: PLG

## G54682XF
Genes: KLK3, ORM1, VTN

## G00281HB
Genes: KLK3

## G04765GH
Genes: IGHA1

## G73418FX
Genes: PROC

## G50911BZ
Genes: UMOD

## G11392CL
Genes: TIMP1

## G39018CC
Genes: ACE2

## G25297CU
Genes: PROC

## G50120TH
Genes: CD59, ORM1, PTGDS

## G66751BK
Genes: PTGDS

## G69107AL
Genes: BGN, FMOD, FN1, LUM, VTN

## G56549DH
Genes: ITGA5, ITGB1

## G26145IL
Genes: PSAP

## G43761WH
Genes: EPO

## G13238MZ
Genes: UMOD

## G59456VR
Genes: ACE2

